Organism: Homo sapiens
Source: DoRothEA, low-confidence levels D and E
Confidence scale: A (highest, curated) to E (lowest, predicted from motifs or co-expression)

Confidence E, positive mode of regulation (815):
PRKD3, RNF38, RABGAP1, DDX59, ARHGEF6, NPR2, MEF2A, NHLRC3, SLC25A39, GCC2, ZFP28, FRA10AC1, APRT, MARK2, IFT54, RABGAP1L, ABRAXAS1, MAP9, BMPR1A, GSTA4, SGCB, CC2D2A, MPDZ, IDS, PRELID1,
ATP11C, DCBLD2, CAMK2G, ANKRA2, CLCN4, SDC2, DCP1B, TOP2B, NAALAD2, EIF5A2, NEK3, WASF3, VAMP3, FGF2, DOT1L, PCDHB10, CCDC88A, SSBP2, DNAJB14, AASS, UFL1, ADARB1, HIF3A, EID1, ZWILCH,
AKAP6, ARNT2, CEP85L, PRKCI, MOAP1, SCMH1, CEP20, AMPH, NANS, FAM13B, CSRP1, ZNF10, NECAB1, CPEB2, RABEP1, TMEM102, RAB2A, PLEKHJ1, SEPTIN7, VAMP8, DHX35, H2AZ2, CEP68, NEK7, ZMYND11,
CARF, PTPN12, BRWD1, SLC26A10P, PKD1, FBXO3, NR3C2, METTL14, CCDC82, NFYB, FBXL17, SLC52A2, ADAT3, TACC1, RHOBTB1, DCTPP1, NIPSNAP2, THAP6, PCNP, PCDHB4, RSRC1, CNTLN, POU6F1, SBF2, ERO1B,
MAP4K3, CCDC92, FNBP1, DCUN1D4, RMDN2, CDC42BPA, APEX2, PPP1R3G, DGKE, GPR26, PJA2, PLEKHA5, RBM43, FMR1, FAM8A1, PRKN, FAM76A, MBTPS2, DZIP3, BEX4, SLC25A32, DENND5B, ENAH, PLCL1, CAND2,
SMARCE1, CUL4B, TCEA1, PNMA1, SENP6, INSIG2, RASA1, KCNQ4, ZNF451, CLN5, LUC7L2, JPT1, SMIM19, SLC30A9, NBEA, IFI44L, MAP4K5, CAPN15, RHOQ, DYNC2I1, TECTA, PRKACB, RO60, ANKRD36, PGBD1,
SETBP1, RUFY2, B4GALT6, ULK2, WFS1, BLTP1, ELOVL1, TNRC6C, BBS2, PGM5, ZNF660, TLCD4, REEP5, LIX1L, CPED1, CEP44, ZNF639, ZNF333, FAM204A, FAHD2B, DNAJC27, KLHDC1, BNC2, RECK, CEP112,
CHIC1, HLF, TCEAL7, TST, RUNX1T1, PIPOX, KPNA5, TTC32, F8, PLAGL2, PCDH9, SPARCL1, SPART, SMIM10, AKR1A1, PPP2R5C, TLK1, CPE, HDAC9, RERG, RRAGB, UVRAG, ZYG11B, PIK3C2A, FAM171B,
ZDHHC17, TRIM23, MTX3, PBX1, ST3GAL3, PGAP6, ETFRF1, TCEAL1, ZNF583, PEX1, CLIP4, DSTN, ZNF566, MITF, SEPTIN10, ZNF532, CYRIA, ZEB1, CFAP36, BACE1, PLEKHA3, MAPK9, PCDHB16, CCDC50, PHTF2,
H2AX, ARL3, IAH1, WDR35, BEND5, ZNF251, PRKAA1, NPAS3, GNPDA2, EPC1, AFF3, INPP5A, FHIP2A, MBD5, PDE3A, PCYOX1L, RBFOX2, SLC61A1, TLCD1, TRAPPC6B, ENO2, HYKK, AKAP7, SLC25A12, LCA5,
ARHGAP18, RNF11, TTC21B, RAB12, NFIA, SACK1G, LGALSL, SHLD2, GALE, CCPG1, SENP7, ARB2A, OCIAD1, NXPE3, AP1S2, SLC50A1, ZNF449, CNST, TMEM263, ATP7A, TXNDC16, CASC3, ARHGAP12, FKBP7, CRTC3,
PNMA8A, NUCKS1, STARD9, LRRCC1, BLOC1S6, NIBAN2, ZNF441, STEAP2, USP33, MEF2C, KLF16, FTO, RAB6A, LNP1, SESTD1, KIF13A, ZNF519, TEAD1, DOP1A, GPR173, TTLL12, ZBTB4, INPP5F, HCFC2, PIAS2,
DBI, CACNA2D1, TUB, C22orf39, ASMTL, MINDY3, KLHL20, EIF5A, ZNF302, TSNAX, FSD1L, LETMD1, TRAF5, USP11, EID2B, CEP126, B3GALNT1, RNF115, PPP1CA, RAD17, REV3L, PPP3CB, RBMS3, TRPC1, EPM2A,
MROH8, ADAM22, PREPL, TRAPPC11, KIFAP3, ADD1, STON1, MECP2, ZNF391, NAP1L5, ANGEL2, SYNE1, FAM229B, PIP4P2, HMGA1, PRDM8, ESYT2, INPP5B, ANKRD44, CFAP263, MPP1, JAM3, SMAD9, EMC2, LMAN2,
C3orf18, ACVR2A, PPM1A, RBMS1, AKTIP, AKT3, ARLN, KLF12, DKK3, RFC1, PLCB1, NIPSNAP3B, ADH5, KANK2, ZC2HC1A, UBE2E2, LEPROT, CEP170, ZMYM6, MYEF2, ZNF34, SLC6A16, RNF217, CAPN1, KATNAL1,
GPM6B, LIMS2, FAM76B, PTK2, USP12, COL21A1, ITGA1, OSGIN2, HACE1, DDX50, ESD, GFUS, SEPTIN2, DNAJC6, ZNF148, HSF2, TATDN3, CEP57L1, FAM184A, PIGK, LYRM9, CTSO, RGS7BP, SMAD4, EPS15,
SYT11, SAXO6, RASSF8, FAT4, RFX3, ABI2, GPALPP1, ZNF84, COX11, SLC25A46, UBR1, PLCL2, CYBRD1, ZBTB41, RBSN, APBB2, SGCE, RNASEH2B, ROBO2, GARNL3, DPYSL2, CDADC1, DIRC3, NAP1L3, DENND5A,
LYPLA2, KLHL23, BBS4, STAT5B, DPY19L2, COL4A5, UFSP2, MPDU1, ECI2, FOXJ2, EXTL2, SMAD5, CNRIP1, MXRA7, RFXAP, NOVA1, POT1, ZNF280D, CHM, MEIS2, RYK, PARD3B, ARMC2, SH3BGRL, CSGALNACT2,
TERF1, STK33, PLAAT5, CGRRF1, FRY, LRRC17, TIMM13, POLR3GL, AMN1, DNAJC18, EHBP1, ICA1L, NEK1, DTX3, ARID4A, ALKBH8, SACS, PRNP, TCEAL4, USP48, RANGAP1, RCAN2, SLC27A4, VPS54, HGSNAT,
CCDC149, PARP2, LONRF1, TSPYL2, CD81, SGTB, DLG2, SPIN1, DPY19L3, SEC22B, CBX7, ARHGAP6, SSPN, TOMM20, PBX3, NUDT12, SGCD, PAFAH1B1, ITIH5, LRCH2, SLC9A6, ARMCX1, PRDM5, TAF9B, IFT74,
ZNF496, OSCP1, CLIP3, ATAD1, CHMP3, PAM, CYP2U1, WDR17, XPA, SRPK2, RTTN, MPP2, APH1B, HFM1, FER, SFN, IRAG1, ENY2, ZSCAN18, ARHGAP20, GOPC, CRYZL1, ZNF415, PPP1R9A, SPEG,
TNS1, LRRC49, CALM2, C2CD5, ADD3, RBM47, CD99L2, BCLAF3, PRKAA2, DYNC1I1, ARHGEF17, ARHGEF25, TXNDC15, UGGT2, ALG3, SMARCA1, MIGA1, PABPC5, FXYD6, ZNF569, ZNF554, DORIP1, CREBL2, CDK16, TNFSF12,
PPP1R12B, FHL1, NKIRAS1, ANGPT1, KIF3A, CPLANE1, DNAAF9, MARF1, ADCY5, VPS36, GNAQ, DHFR2, PPWD1, NCAM1, CANT1, PDS5B, SPAG9, ARHGEF9, GJC1, SPAG16, WDR7, P4HB, UBE2Q2, LANCL1, ZFPM2,
PDE5A, ARMCX4, TMEM231, ACP1, LBR, LDLRAD4, SLC35A2, JAZF1, ZKSCAN8, LETM1, SHOC2, KIAA1191, ORC3, MAGI2, TMED9, CRBN, PEG3, SLC8A1, GPR155, RHOD, PBLD, CALD1, DNAJC10, IFT88, RIMKLB,
SLC25A40, ZRANB2, SERINC1, NDFIP1, ROCK1, IFT81, QTMAN, FBXL7, SYF2, MARK1, USO1, SCN7A, ALG9, LIN52, PDE8B, ZC3H7A, TXNDC17, MAP6, CNBP, FNDC3A, IMPACT, SVIP, PTEN, GULP1, JAKMIP3,
LDLRAD2, PYGO1, NDUFA5, TTC7B, DOK6, ARPC5L, DDHD2, B4GAT1, FAM120C, DTWD1, NLGN1, CNKSR2, TENT2, GPRASP2, SECISBP2L, DPP8, COPS8, ZCWPW2, PAQR3, PARP11, MFF, ZC3H12B, SCAMP1, TMX4, USP25,
DMD, PCDHB6, DNM1L, VMA22, YAF2, USP13, CLCC1, AGTPBP1, NCOA1, SEC23A, GPC4, TARS3, RCOR3, TASP1, OXR1, DZIP1, GPRASP3, CEP120, COG1, ISCU, MSRB3, TENM1, ANK2, MRPL14, MYO9A,
CLASP2, ZDHHC15, GALNT11, CEP57, ARMC1, RAB9B, ZBTB10, TMEM47, OSBPL9, TMX3, UBALD2, KCNIP4, VAMP4, TTC28, RAB11FIP2, TBCEL, ALG10B, C6orf89, TTLL7, FANCM, PRKAG2, RCN2, GOLGA8N, VDAC1, TUFM,
PTBP2, ADGRB3, CRTAP, GINM1, CACNB2, DMGDH, OBSL1, IL6ST, PPP4C, ATP6V1C1, POLK, ACADSB, COL6A1, PGR, ARHGAP10, EOGT, OSTM1, ZNF354C, KLHL42, UACA, DIXDC1, LRCH3, SCAMP2, PREX2, IFT52,
PSIP1, DNAL1, ECM2, ZCRB1, THAP5, UBR3, PPP1R12A, TMEM106B, RPS6KA1, GPX7, FAXC, SLC25A36, CUL5, ETHE1, CFL2, TMEM54, USP51, NR3C1, SPOP, MARVELD1, TMEM170B, SEC22C, TOR1AIP1, LRRC40, POLR2M,
ZC3H6, PRKAB2, MYO5A, TRIM37, UBE3A, HABP4, BBOF1, KIAA1614, RGS5, VPS13C, MICU3, RPL15, ERLEC1, AKAP11, RWDD2A, BMERB1, ASXL3, ZNF677, PDGFC, LRCH1, MAP7D3, ATF2, HECTD2, HMGB1, DENND6A,
PDLIM7, REEP1, NEGR1, ZNF548, CDS2, IL17RD, PRKG1, LMOD1, PCDHB12, DIP2C, RNF180, NIN, ERCC6L2, GPRASP1, LRRC34, NADK2, IQSEC1, TNS2, ZNF136, CADPS, WDR47, RNF146, GHR, CDCP1, MBNL1,
EIF4E3, MEIS1, MLLT10, IFT38, DYNC2LI1, PDE1A, MEAF6, WWTR1, SPATA7, RAB33B, CASD1, RBPMS, NEXMIF, MTR, PKD2

Transcription factor: ZNF25 (zinc finger protein 25)
